# NONHSAG053858

Organism: Homo sapiens
Source: miEAA, NPInter mature

microRNAs (40):
- hsa-miR-103a-2-5p
- hsa-miR-106a-3p
- hsa-miR-106b-3p
- hsa-miR-1197
- hsa-miR-130a-3p
- hsa-miR-130b-3p
- hsa-miR-144-3p
- hsa-miR-15b-5p
- hsa-miR-16-1-3p
- hsa-miR-195-3p
- hsa-miR-20b-3p
- hsa-miR-216a-3p
- hsa-miR-221-3p
- hsa-miR-299-3p
- hsa-miR-301a-3p
- hsa-miR-301b-3p
- hsa-miR-302a-3p
- hsa-miR-302b-3p
- hsa-miR-302d-3p
- hsa-miR-302e
- hsa-miR-3666
- hsa-miR-3681-3p
- hsa-miR-372-3p
- hsa-miR-373-3p
- hsa-miR-424-5p
- hsa-miR-4295
- hsa-miR-433-3p
- hsa-miR-454-3p
- hsa-miR-485-3p
- hsa-miR-493-5p
- hsa-miR-497-3p
- hsa-miR-503-3p
- hsa-miR-520a-5p
- hsa-miR-520b-3p
- hsa-miR-520c-3p
- hsa-miR-520d-5p
- hsa-miR-520e-3p
- hsa-miR-520f-3p
- hsa-miR-5688
- hsa-miR-652-3p
